# macrophage bone marrow 0hr

Organism: Mus musculus
Source: Enrichr library Mouse Gene Atlas
Set type: genes expressed above or below average in a tissue or tissue sample
Resource: http://biogps.org/downloads/

Genes (180):
2510022D24Rik, 4930429L21Rik, 4930435F05Rik, 4933423N03Rik, 5730420F10Rik, 5830438M01Rik, 6330590E21Rik, 8030497O21Rik, 9030218A15Rik, 9030607J07Rik, 9230106L01Rik, 9230118N17Rik, 9530086P17Rik, A230006K03Rik, AA414993, Acer3, Adam15, Adam8, Adamts5, Adck2, Ahsa1, Appbp2os, Arhgef7, Arpc4, Arrb2,
Atp8b4, Atrnl1, Atxn10, AU015228, AU015723, B4galt6, Bak1, BC005537, Bcl2l1, C1qb, C1qc, C3ar1, C5ar1, C76938, C86753, Camk1, Cass4, Ccnd1, Cd300ld, Cd5l, Cd93, Cenpb, Cep250, Cfp, Ciao2a,
Clec4b1, Cotl1, Csf1r, Cttnbp2nl, Cux1, Cysltr1, Cyth4, D730050C22Rik, Dab2, Dck, Dgkd, Dnm1l, Dock3, Dok2, Dpyd, Dusp7, E130317F20Rik, E2f1, Efhd2, Eid1, Eif4ebp2, Elac1, Entpd7, Erf, Evi2a,
Evi2b, Eya3, Fam174c, Fgd4, Fmnl1, Folr2, Frmd4b, Gm5219, Gm9796, Gpr173, Gucy1a2, H2-D4, Hdac9, Hip1, Ifi27l2a, Kat2a, Kcnk13, Kcnn4, Kitl, Krtap6-7, Krtap7-1, Lair1, Lfng, Lipn, LOC634012,
Lpl, Lpxn, Map3k9, Mark2, Mastl, Metrnl, Mir9-2hg, Mrc1, Mtfr2, Nacc1, Nanos1, Or13c7c, Or1e36-ps1, Or52e15, P2ry6, Pabpc5, Pclaf, Pdxk, Pf4, Phf19, Plau, Plp2, Pon2, Pramel6, Prob1,
Prr11, Prss16, Ptchd1, Ptgis, Pym1, Rasa1, Rassf2, Rhno1, Rnf141, Rps6ka3, Rps6ka5, Rptn, Rptor, Sdf2l1, Sh3bgr, Skap2, Slain1os, Slamf9, Slc35f6, Slc43a2, Slc9a8, Slfn9, Snx2, Snx8, Speg,
Stab1, Stap1, Stard3nl, Sumo3, Susd3, Taf9b, Tll2, Tlr13, Tlr4, Tm6sf1, Tmem106a, Tmem109, Tnfrsf11a, Tom1, Triap1, Tstd3, Uba6, Vav3, Vipas39, Vma21, Vps36, Vps9d1, Wnk1, Wwp1, Zfat,
Zfp710, Zfp711, Zfp771, Zfp830, Zranb3
